mitotic checkpoint complex
Schizosaccharomyces pombe, Gene Ontology annotations

A multiprotein complex that functions as a mitotic checkpoint inhibitor of the anaphase-promoting complex/cyclosome (APC/C). In budding yeast this complex consists of Mad2p, Mad3p, Bub3p and Cdc20p, and in mammalian cells it consists of MAD2, BUBR1, BUB3, and CDC20.

Identifier: GO:0033597
Synonyms: MCC
Parent terms: is a nuclear protein-containing complex
Aspect: cellular component
Evidence codes: IDA direct assay; IEA electronic annotation; IPI physical interaction

Genes annotated directly (3):
- mad2 (mitotic spindle checkpoint protein Mad2): part of, IDA PMID:18556659; IDA PMID:22437499; IPI PMID:22437499; IEA
- mad3 (mitotic spindle checkpoint protein Mad3): part of, IDA PMID:18556659; IDA PMID:22437499; IPI PMID:22437499
- slp1 (ubiquitin ligase Slp1): part of, IDA PMID:18556659; IDA PMID:22437499; IPI PMID:22437499
